Gene set: PMC1501017__F2
Species: Homo sapiens
Database: Harmonizome dataset PFOCR Pathway Figure Associations 2024
Description: Different pathways involved in apoptosis (Pathway Figure Optical Character Recognition, )
Study: PMC1501017
Link: https://pfocr.wikipathways.org/figures/PMC1501017__F2.html
Set type: pathway
Association: protein-pathway associations extracted from figures in published literature
Measurement: association by literature curation

Genes (7):
- APAF1 (apoptotic peptidase activating factor 1)
- BAX (BCL2 associated X, apoptosis regulator)
- BID (BH3 interacting domain death agonist)
- CAD (carbamoyl-phosphate synthetase 2, aspartate transcarbamylase, and dihydroorotase)
- CASP3 (caspase 3)
- CASP9 (caspase 9)
- FADD (Fas associated via death domain)
